Organism: Homo sapiens
Source: Probes & Drugs

Targets (5):
- MAOB (monoamine oxidase B): biochemical pActivity 5.19
- AMPC: biochemical pActivity 4.45
- HPGD (15-hydroxyprostaglandin dehydrogenase): biochemical pActivity 4.5
- ALDH1A1 (aldehyde dehydrogenase 1 family member A1): biochemical pActivity 4.5
- KDM4E (lysine demethylase 4E): biochemical pActivity 4.45

Compound: PD217745
